Disease: autosomal recessive limb-girdle muscular dystrophy type 2B
Species: Mus musculus
Database: Rat Genome Database disease ontology annotations
Description: An autosomal recessive limb-girdle muscular dystrophy that has material basis in homozygous or compound heterozygous mutation in the gene encoding the skeletal muscle protein dysferlin (DYSF) on chromosome 2p13.
Identifier: DOID:0110276
Synonyms: LGMD2B; LGMD3; limb-girdle muscular dystrophy due to dysferlin deficiency; LIMB-GIRDLE MUSCULAR DYSTROPHY, TYPE 2B; Muscular dystrophy, limb-girdle, type 3
Parent terms: is a autosomal recessive limb-girdle muscular dystrophy
Evidence codes: IAGP association of genotype and phenotype; ISO sequence orthology

Genes annotated directly (6):
- Vdr (vitamin D (1,25-dihydroxyvitamin D3) receptor): ISO PMID:27558075
- Dysf (dysferlin): IAGP from MouseDO; ISO from OMIM; ISO from ClinVar PMID:10766988; 1 more
- Msh6 (mutS homolog 6): ISO from ClinVar PMID:25326637
- Fbn2 (fibrillin 2): ISO from ClinVar PMID:16199547; ISO from ClinVar PMID:25326637
- Ttn (titin): ISO from ClinVar PMID:25741868
- Lmna (lamin A): ISO from ClinVar PMID:18585512
